Organism: Macaca mulatta
Source: Gene Ontology annotations
Aspect: cellular component
Evidence codes: IBA biological aspect of ancestor; IEA electronic annotation

Genes annotated directly (4):
- SMG5 (SMG5 nonsense mediated mRNA decay factor): part of, IBA
- SMG6 (SMG6 nonsense mediated mRNA decay factor): part of, IBA
- SMG7 (SMG7 nonsense mediated mRNA decay factor): part of, IBA
- TEP1: part of, IEA; IBA

Genes annotated directly: part of, IEA (13):
- ACD
- DKC1 (dyskerin pseudouridine synthase 1)
- GAR1 (GAR1 ribonucleoprotein)
- GNL3L (G protein nucleolar 3 like)
- HNRNPU (heterogeneous nuclear ribonucleoprotein U)
- LSM11 (LSM11, U7 small nuclear RNA associated)
- NAT10 (N-acetyltransferase 10)
- NHP2 (NHP2 ribonucleoprotein)
- NOP10 (NOP10 ribonucleoprotein)
- NVL (nuclear VCP like)
- SNRPB (small nuclear ribonucleoprotein polypeptides B and B1)
- TERT
- WRAP53 (WD repeat containing antisense to TP53)

GO term: telomerase holoenzyme complex
Telomerase is a ribonucleoprotein enzyme complex, with a minimal catalytic core composed of a catalytic reverse transcriptase subunit and an RNA subunit that provides the template for telomeric DNA addition. In vivo, the holoenzyme complex often contains additional subunits.
Identifier: GO:0005697
Parent terms: is a nuclear protein-containing complex; is a catalytic complex; is a ribonucleoprotein complex
Child terms with annotated genes: telomerase catalytic core complex (1); box H/ACA telomerase RNP complex (4)
